# extrahepatic bile duct adenocarcinoma

Organism: Caenorhabditis elegans
Source: Alliance of Genome Resources disease annotations
Evidence codes: IEA electronic annotation

An extrahepatic bile duct carcinoma that derives from epithelial cells of glandular origin.

Associated genes (5):
- aat-1 (Large neutral amino acids transporter small subunit 1): marker via orthology, IEA based on SLC7A5 (Hsa)
- aat-2 (Amino Acid Transporter): marker via orthology, IEA based on SLC7A5 (Hsa)
- aat-3 (Large neutral amino acids transporter small subunit 1): marker via orthology, IEA based on SLC7A5 (Hsa)
- pbrm-1 (Bromo domain-containing protein;HMG box domain-containing protein): implicated via orthology, IEA based on PBRM1 (Hsa)
- rac-2 (Ras-related protein rac-2): marker via orthology, IEA based on RAC1 (Hsa)

Identifier: DOID:3495
Synonyms: adenocarcinoma of extrahepatic bile duct; extrahepatic cholangiocarcinoma; extrahepatic cholangiocarcinomas
Parent terms: is a extrahepatic bile duct carcinoma; is a bile duct adenocarcinoma
